Organism: Mus musculus
Source: miEAA, miRTarBase mature

microRNAs (22):
mmu-miR-297b-3p, mmu-miR-466e-3p, mmu-miR-329-3p, mmu-miR-467g, mmu-miR-466d-3p, mmu-miR-466b-3p, mmu-miR-466f-3p, mmu-miR-1b-5p, mmu-miR-362-3p, mmu-miR-381-3p, mmu-miR-539-3p, mmu-miR-297a-5p, mmu-miR-669f-3p, mmu-miR-466i-3p, mmu-miR-466o-3p, mmu-miR-297c-5p, mmu-miR-297b-5p, mmu-miR-466c-3p, mmu-miR-466a-3p, mmu-miR-466m-3p, mmu-miR-466p-3p, mmu-miR-467f

microRNA set: B3gnt2
